# nasal nerve

Organism: Homo sapiens
Source: Harmonizome dataset TISSUES Text-mining Tissue Protein Expression Evidence Scores
Set type: tissue
Association: protein-tissue associations from automated text-mining of biomedical literature
Measurement: association by text-mining

A branch of the ophthalmic nerve distributed in part to the ciliary ganglion and in part to the mucous membrane and skin of the nose. (BRENDA Tissue and Enzyme Source Ontology, BTO_0001452)

Genes (10):
- CCL26 (C-C motif chemokine ligand 26)
- CALCA (calcitonin related polypeptide alpha)
- TAC1 (tachykinin precursor 1)
- IFT122 (intraflagellar transport 122)
- TH (tyrosine hydroxylase)
- NPY (neuropeptide Y)
- DBH (dopamine beta-hydroxylase)
- GAL (galanin and GMAP prepropeptide)
- BCHE (butyrylcholinesterase)
- VIP (vasoactive intestinal peptide)
